# R2

Organism: Caenorhabditis elegans
Source: Alliance of Genome Resources curated wild-type expression

Precursor of cells that form male sensory ray 2.

Genes expressed here (6):
- bro-1 (Core-binding factor subunit beta homolog bro-1): (Nematoda Life Stage, in situ reporter) PMID:17706957
- madd-2 (E3 ubiquitin-protein ligase TRIM9): (Nematoda Life Stage, in situ reporter) PMID:20627078
- rnt-1 (Runt-related transcription factor rnt-1): (Nematoda Life Stage, in situ reporter) PMID:16236764
- lin-32 (Protein lin-32): (Nematoda Life Stage, in situ reporter) PMID:18413715; (Nematoda Life Stage, in situ reporter) PMID:11076762; 1 more
- mab-20 (Semaphorin-2A): (Nematoda Life Stage, in situ reporter) PMID:10648234
- hlh-2 (Helix-loop-helix protein hlh-2): (Nematoda Life Stage, immunohistochemistry) PMID:11076762

Identifier: WBbt:0006933
Parent terms: is a ray precursor cell
